Isoprenaline
Homo sapiens, Harmonizome dataset DrugBank Drug Targets

A secondary amino compound that is noradrenaline in which one of the hydrogens attached to the nitrogen is replaced by an isopropyl group. A sympathomimetic acting almost exclusively on beta-adrenergic receptors, it is used (mainly as the hydrochloride salt) as a bronghodilator and heart stimulant for the management of a variety of cardiac disorders. (Chemical Entities of Biological Interest Ontology, CHEBI_64317)

Link: http://www.drugbank.ca/drugs/DB01064
Set type: drug
Association: protein-drug associations by manual literature curation
Measurement: association by literature curation

Genes (8):
PIK3R2, ADRB3, MAPK1, PIK3R1, PIK3R3, CYP1A1, ADRB2, ADRB1
